# regulation of respiratory gaseous exchange

Organism: Homo sapiens
Source: Harmonizome dataset GO Biological Process Annotations 2023
Set type: biological process
Association: gene-biological process associations from curated gene annotations
Measurement: association by literature curation

Any process that modulates the frequency, rate or extent of the process of gaseous exchange between an organism and its environment. (Gene Ontology, GO_0043576)

Genes (7):
- MTG2 (mitochondrial ribosome associated GTPase 2)
- GRPR (gastrin releasing peptide receptor)
- PASK (PAS domain containing serine/threonine kinase)
- NMBR (neuromedin B receptor)
- NMB (neuromedin B)
- MTG1 (mitochondrial ribosome associated GTPase 1)
- GRP (gastrin releasing peptide)

Link: http://amigo.geneontology.org/amigo/term/GO_0043576
